Organism: Homo sapiens
Source: Probes & Drugs

Targets (5):
- ALDH1A1 (aldehyde dehydrogenase 1 family member A1): biochemical pActivity 4.45
- HSD17B10 (hydroxysteroid 17-beta dehydrogenase 10): biochemical pActivity 4.4
- CYP2A6 (cytochrome P450 family 2 subfamily A member 6): biochemical pActivity 4.01
- CYP2A5: biochemical pActivity 4.58
- TSHR (thyroid stimulating hormone receptor): biochemical pActivity 6.0

Compound: PHENANTHRENE
